Organism: Homo sapiens
Source: Harmonizome dataset Roadmap Epigenomics Histone Modification Site Profiles (part 1 of 3)
Set type: histone modification site profile
Association: gene-histone modification site profile associations by modification of histone near gene in cell or tissue
Measurement: histone DNA-binding by ChIP-seq

Genes (6979):
AAGAB, AAR2, AARD, AARS2, AARSD1, AASDH, AASDHPPT, AATF, ABCA3, ABCA4, ABCA5, ABCA6, ABCA7, ABCB4, ABCB6, ABCB7, ABCB8, ABCC1, ABCC10, ABCC13, ABCC3, ABCC4, ABCC6P1, ABCD1, ABCD2,
ABCD3, ABCG2, ABCG4, ABHD11, ABHD12B, ABHD14A, ABHD14A-ACY1, ABHD18, ABHD3, ABHD6, ABITRAM, ABL1, ABL2, ABLIM2, ABO, ABRAXAS1, ABTB1, ACAA1, ACAA2, ACACA, ACAD8, ACADL, ACADM, ACADS, ACADSB,
ACAN, ACAT2, ACBD3, ACBD5, ACBD6, ACCS, ACD, ACER2, ACIN1, ACLY, ACO1, ACO2, ACOT12, ACOT13, ACOT8, ACOT9, ACOX2, ACOX3, ACP1, ACP5, ACP7, ACRBP, ACSF2, ACSF3, ACSM3,
ACSS2, ACSS3, ACTA2, ACTG1, ACTL6A, ACTR10, ACTR2, ACTR3C, ACTR5, ACTR6, ACVR1, ACVR2A, ACY1, ACY3, ADA, ADAM11, ADAM17, ADAM19, ADAM23, ADAM32, ADAM33, ADAM9, ADAMTS12, ADAMTS14, ADAMTS16,
ADAMTS18, ADAMTS19, ADAMTS20, ADAMTS3, ADAMTS6, ADAMTS7, ADAMTSL1, ADAMTSL4, ADAMTSL5, ADAP2, ADAR, ADARB1, ADAT2, ADAT3, ADCK1, ADCK5, ADCYAP1R1, ADGB, ADGRA3, ADGRD1, ADGRG6, ADGRL1, ADH5, ADI1, ADIG,
ADNP, ADPRH, ADPRM, ADRA1D, ADRA2A, ADRA2B, ADSL, ADSS1, AEBP1, AFAP1, AFDN, AFDN-DT, AFF1, AFG1L, AFG2A, AFG3L1P, AFTPH, AGBL2, AGBL3, AGBL4, AGGF1, AGK, AGMAT, AGMO, AGO3,
AGPAT5, AGTPBP1, AGTR1, AHCTF1, AHR, AHSA1, AIDA, AIFM1, AIG1, AIMP2, AIRE, AK2, AK7, AK8, AKAIN1, AKAP1, AKAP11, AKAP5, AKAP7, AKAP8, AKAP8L, AKAP9, AKIP1, AKR1A1, AKR1E2,
AKR7A2, AKR7A3, AKTIP, ALDH18A1, ALDH1A2, ALDH1A3, ALDH1L1, ALDH6A1, ALDOA, ALDOC, ALG1, ALG10, ALG10B, ALG12, ALG14, ALG2, ALG6, ALG8, ALKAL1, ALKBH1, ALKBH3, ALKBH4, ALKBH6, ALKBH8, ALPL,
ALX1, ALX4, ALYREF, AMACR, AMDHD1, AMIGO1, AMIGO2, AMIGO3, AMMECR1L, AMN1, AMOT, AMOTL1, AMZ2, AMZ2P1, ANAPC1, ANAPC11, ANAPC16, ANAPC7, ANG, ANGPTL5, ANK1, ANK3, ANKEF1, ANKFN1, ANKFY1,
ANKHD1, ANKHD1-EIF4EBP3, ANKIB1, ANKLE2, ANKMY2, ANKRA2, ANKRD11, ANKRD13A, ANKRD13D, ANKRD16, ANKRD17, ANKRD18B, ANKRD18DP, ANKRD20A5P, ANKRD22, ANKRD26, ANKRD27, ANKRD28, ANKRD29, ANKRD30B, ANKRD31, ANKRD34B, ANKRD35, ANKRD36, ANKRD36B,
ANKRD39, ANKRD40, ANKRD42, ANKRD45, ANKRD49, ANKRD55, ANKRD6, ANKRD63, ANKRD9, ANKS1A, ANKS1B, ANKS3, ANKS6, ANLN, ANO10, ANO3, ANO5, ANP32B, ANXA2, ANXA2R, ANXA3, ANXA5, ANXA7, AOPEP, AOX1,
AP1AR, AP1G2, AP1S1, AP1S2, AP1S3, AP2A1, AP2A2, AP3B1, AP3B2, AP3M1, AP3M2, AP3S2, AP4B1, AP4E1, AP4S1, AP5M1, AP5Z1, APAF1, APBA1, APBA3, APBB2, APBB3, APEX1, APEX2, APH1B,
APIP, APLF, APLN, APLP1, APLP2, APOBEC3B, APOBEC3C, APOBEC3D, APOBEC3F, APOBEC3G, APOC1P1, APOE, APOL1, APOM, APOO, APOOL, APPL1, APTX, AQP3, AQP4, AQP4-AS1, AQP5, AQR, ARAF, ARAP3,
ARB2A, AREL1, ARFGAP1, ARFGEF1, ARFGEF2, ARFIP1, ARFIP2, ARFRP1, ARG2, ARHGAP12, ARHGAP15, ARHGAP19, ARHGAP19-SLIT1, ARHGAP22, ARHGAP26, ARHGAP4, ARHGAP5, ARHGAP6, ARHGDIA, ARHGEF10L, ARHGEF16, ARHGEF18, ARHGEF28, ARHGEF3, ARHGEF39,
ARHGEF40, ARHGEF7, ARID1B, ARID3B, ARID4A, ARID4B, ARID5B, ARIH2, ARIH2OS, ARK2C, ARL1, ARL10, ARL14EP, ARL15, ARL16, ARL2, ARL2-SNX15, ARL2BP, ARL3, ARL6, ARL6IP6, ARL8A, ARMC1, ARMC2, ARMC3,
ARMC5, ARMC6, ARMC7, ARMCX1, ARMCX2, ARMH4, ARPC1B, ARPC4, ARPC4-TTLL3, ARPC5, ARRDC1, ARSA, ARSK, ART5, ARV1, ARVCF, ARX, AS3MT, ASAH1, ASAH2B, ASAP1, ASAP3, ASB1, ASB13, ASB16-AS1,
ASB7, ASB8, ASCC2, ASF1A, ASF1B, ASH1L, ASH2L, ASIC1, ASIC2, ASL, ASNS, ASPHD2, ASPM, ASPSCR1, ASRGL1, ASXL1, ASXL2, ASXL3, ATAD1, ATAD2, ATAD3A, ATAD3B, ATAD5, ATE1, ATF1,
ATF2, ATF5, ATF6, ATF6B, ATF7IP2, ATG10, ATG101, ATG12, ATG13, ATG16L2, ATG2A, ATG2B, ATG3, ATG4A, ATG4B, ATG4D, ATG5, ATMIN, ATOH1, ATOSA, ATOX1, ATP10D, ATP13A2, ATP1A3, ATP1B3,
ATP23, ATP2A3, ATP2B2, ATP2C1, ATP2C2, ATP5F1A, ATP5F1C, ATP5MC1, ATP5MC2, ATP5MC3, ATP5ME, ATP5MF, ATP5MF-PTCD1, ATP5MJ, ATP5MK, ATP5PB, ATP5PO, ATP6AP2, ATP6V0A1, ATP6V0D1, ATP6V1A, ATP6V1C2, ATP6V1D, ATP6V1F, ATP6V1H,
ATP7B, ATP8A2, ATP8B2, ATP8B3, ATP9A, ATP9B, ATR, ATRNL1, ATRX, ATXN1L, ATXN7L2, AUNIP, AUP1, AURKA, AURKAIP1, AURKB, AUTS2, AVEN, AVPR1B, AXDND1, AXIN1, AZGP1, B3GALNT1, B3GALNT2, B3GALT4,
B3GALT5-AS1, B3GALT6, B3GNT5, B4GALNT2, B4GALNT3, B4GALNT4, B4GALT4, B4GALT6, B9D1, B9D2, BABAM2, BACE2, BAG1, BAG4, BAG5, BAIAP2L1, BANF1, BANF2, BANP, BAP1, BASP1, BASP1-AS1, BATF2, BATF3, BAX,
BBIP1, BBLN, BBOF1, BBOX1, BBS1, BBS10, BBS12, BBS4, BBS5, BBS7, BCAM, BCAN, BCAP31, BCAS2, BCAS3, BCAT2, BCCIP, BCDIN3D, BCHE, BCKDHA, BCKDHB, BCKDK, BCL2, BCL2L11, BCL2L12,
BCL3, BCLAF1, BCO1, BCRP2, BCS1L, BDKRB2, BDNF, BEAN1, BEND6, BET1, BET1L, BEX5, BGN, BHMT2, BICC1, BICRAL, BIK, BIRC2, BIRC5, BIVM, BLM, BLOC1S2, BLOC1S3, BLOC1S5, BLOC1S5-TXNDC5,
BLTP2, BLTP3A, BLTP3B, BLVRA, BLVRB, BLZF1, BMAL2, BMP1, BMP3, BMP5, BMP8A, BMPER, BMPR1A, BMPR1B, BMS1, BMS1P4, BNC2, BNIP1, BNIP3, BNIP3L, BOC, BOLA1, BOLA3, BOLA3-DT, BOLL,
BORA, BORCS7, BORCS7-ASMT, BPGM, BPHL, BPNT1, BRAP, BRCA1, BRCA2, BRCC3, BRD3OS, BRD4, BRD7, BRD8, BRD9, BRF2, BRIP1, BRIX1, BRMS1L, BROX, BRPF1, BRWD1, BST1, BST2, BTBD10,
BTBD17, BTBD2, BTBD6, BTBD7, BTBD8, BTBD9, BTF3, BTF3L4, BTN2A2, BTN2A3P, BTN3A1, BTN3A2, BTN3A3, BTRC, BUB1, BUB1B, BUD13, BYSL, BZW2, C10orf53, C10orf67, C10orf88, C11orf21, C11ORF48, C11orf52,
C11orf65, C11orf68, C12orf42, C12orf43, C12orf56, C12orf60, C12orf75, C14orf119, C14orf39, C15orf40, C16orf46, C16orf95, C17orf100, C17orf75, C18ORF21, C18orf54, C19orf25, C19orf44, C19orf47, C19orf48P, C19orf73, C1D, C1GALT1C1, C1orf159, C1orf174,
C1orf220, C1orf52, C1orf53, C1orf56, C1orf74, C1QBP, C1QL1, C1QL4, C1QTNF1, C1QTNF2, C1QTNF3, C1QTNF6, C1R, C1RL, C1S, C20orf96, C21orf58, C22orf23, C2CD3, C2CD4C, C2CD4D, C2orf42, C2orf68, C2orf69, C2orf80,
C3orf52, C3orf62, C3orf80, C4orf33, C4orf36, C4orf46, C5orf15, C5orf22, C5orf34, C5orf52, C5orf63, C6orf120, C6orf132, C6orf52, C7orf25, C8orf33, C8orf34, C8orf48, C8orf76, C9orf163, C9orf43, C9orf78, CA11, CA13, CA14,
CA3, CA5B, CA8, CAAP1, CAB39L, CABCOCO1, CABP7, CABYR, CACFD1, CACNA1D, CACNA1E, CACNA1G, CACNA2D1, CACNA2D2, CACNA2D3, CACNA2D4, CACNB2, CACNG2, CAGE1, CALB1, CALCOCO1, CALCR, CALML4, CALR3, CAMK2N2,
CAMKK1, CAMLG, CAMSAP1, CAMTA1, CAMTA2, CANX, CAP2, CAPG, CAPN15, CAPRIN1, CAPRIN2, CAPZA1, CARD10, CARD8-AS1, CARF, CARM1, CARMIL1, CARMIL3, CARS2, CARTPT, CASC3, CASK, CASP12, CASP8, CASP8AP2,
CASP9, CASQ2, CASS4, CAST, CASTOR1, CAT, CATIP, CATSPERE, CATSPERT, CATSPERZ, CAVIN3, CBLN1, CBX2, CBY1, CC2D1A, CC2D2A, CC2D2B, CCAR1, CCDC102A, CCDC107, CCDC121, CCDC122, CCDC124, CCDC13, CCDC134,
CCDC136, CCDC137, CCDC138, CCDC14, CCDC141, CCDC144BP, CCDC149, CCDC15, CCDC150, CCDC157, CCDC163, CCDC167, CCDC169, CCDC169-SOHLH2, CCDC170, CCDC171, CCDC174, CCDC175, CCDC178, CCDC180, CCDC181, CCDC184, CCDC185, CCDC191, CCDC22,
CCDC24, CCDC28A, CCDC28B, CCDC3, CCDC34, CCDC39, CCDC43, CCDC47, CCDC51, CCDC57, CCDC6, CCDC62, CCDC63, CCDC66, CCDC68, CCDC7, CCDC74A, CCDC74B, CCDC81, CCDC82, CCDC83, CCDC87, CCDC88C, CCDC92, CCDC93,
CCDC97, CCKBR, CCL2, CCM2, CCN5, CCNA1, CCNA2, CCNB1, CCNB2, CCND2, CCNE1, CCNE2, CCNF, CCNG2, CCNL2, CCNQ, CCNT2, CCPG1, CCRL2, CCS, CCT2, CCT3, CCT5, CCT6A, CCT6A2P,
CCT6A3P, CCT6B, CCT7, CCZ1B, CD164, CD1D, CD226, CD24, CD248, CD274, CD300A, CD320, CD34, CD37, CD40, CD8A, CD99L2, CD99P1, CDADC1, CDC123, CDC16, CDC20, CDC20B, CDC23, CDC25A,
CDC25C, CDC26, CDC27, CDC37, CDC37L1, CDC42BPB, CDC42BPG, CDC42EP5, CDC42SE1, CDC6, CDCA2, CDCA4, CDCA7, CDH19, CDH24, CDH3, CDHR1, CDIN1, CDK1, CDK10, CDK11A, CDK11B, CDK19, CDK2, CDK20,
CDK2AP1, CDK5RAP2, CDK5RAP3, CDK7, CDK8, CDK9, CDKL2, CDKL3, CDKN1B, CDKN2A, CDKN2B, CDKN2B-AS1, CDKN3, CDNF, CDO1, CDPF1, CDR2, CDS1, CDT1, CDYL2, CEBPZ, CECR7, CELF4, CELF6, CELSR3,
CEMP1, CENATAC, CENPA, CENPBD1P, CENPC, CENPE, CENPF, CENPH, CENPK, CENPL, CENPN, CENPO, CENPP, CENPQ, CENPS, CENPS-CORT, CENPU, CENPW, CEP104, CEP126, CEP131, CEP135, CEP15, CEP152, CEP162,
CEP170, CEP19, CEP192, CEP20, CEP250, CEP290, CEP295, CEP41, CEP43, CEP44, CEP57, CEP68, CEP70, CEP72, CEP76, CEP83, CEP85L, CEP89, CERCAM, CERKL, CERS5, CES1, CES1P1, CETN3, CETN4P,
CFAP100, CFAP119, CFAP126, CFAP144, CFAP161, CFAP206, CFAP20DC, CFAP210, CFAP221, CFAP251, CFAP263, CFAP298, CFAP299, CFAP300, CFAP36, CFAP410, CFAP418, CFAP43, CFAP44, CFAP45, CFAP46, CFAP47, CFAP57, CFAP58, CFAP61,
CFAP65, CFAP69, CFAP70, CFAP73, CFAP74, CFAP91, CFAP92, CFAP95, CFL1P1, CFTR, CGGBP1, CGN, CGREF1, CH25H, CHAC1, CHAC2, CHAD, CHAF1B, CHAMP1, CHCHD1, CHCHD2, CHCHD4, CHCHD5, CHCHD6, CHCHD7,
CHD5, CHD6, CHD8, CHERP, CHFR, CHGB, CHIC1, CHKB, CHKB-CPT1B, CHLSN, CHM, CHMP1A, CHMP1B, CHMP2B, CHMP4C, CHMP5, CHN1, CHP2, CHPF, CHPT1, CHRAC1, CHRDL1, CHRDL2, CHRNA5, CHRNA7,
CHRNB1, CHRNB2, CHRNB4, CHST12, CHST13, CHST14, CHST6, CHST9, CHTF8, CHUK, CHURC1, CHURC1-FNTB, CIAO1, CIAO2B, CIAPIN1, CIB2, CIBAR1, CIBAR1-DT, CIDEA, CIDECP1, CIMAP3, CIMIP2B, CIMIP2C, CIMIP5, CIMIP6,
CIP2A, CIPC, CIRSR, CISD2, CISD3, CIT, CITED1, CIZ1, CKAP2, CKAP2L, CKAP5, CKLF, CKLF-CMTM1, CKS2, CLASP1, CLASP2, CLBA1, CLCC1, CLCN5, CLDN1, CLDN12, CLDN23, CLDN7, CLEC2L, CLEC3B,
CLEC4A, CLGN, CLHC1, CLIP1, CLIP2, CLIP3, CLIP4, CLMB, CLMP, CLP1, CLPB, CLPSL2, CLPTM1L, CLSPN, CLTCL1, CLUHP3, CLUL1, CLVS2, CLXN, CLYBL, CMAHP, CMC1, CMC4, CMIP, CMPK1,
CMPK2, CMSS1, CMTR1, CMTR2, CMYA5, CNEP1R1, CNOT1, CNOT10, CNOT12, CNOT3, CNOT6L, CNOT7, CNOT9, CNPPD1, CNPY1, CNPY4, CNR1, CNST, CNTFR, CNTLN, CNTN4, CNTN5, CNTN6, CNTNAP2, COA1,
COA3, COA4, COA6, COA8, COCH, COG1, COG4, COG5, COG6, COG7, COG8, COL14A1, COL18A1, COL19A1, COL22A1, COL23A1, COL25A1, COL27A1, COL4A1, COL4A2, COL4A5, COL4A6, COL6A2, COL7A1, COLGALT1,
COMMD1, COMMD10, COMMD2, COMMD3, COMMD3-BMI1, COMMD4, COMMD5, COMMD6, COMMD9, COMT, COPB1, COPB2, COPE, COPG1, COPG2, COPS2, COPS7A, COPS8, COPZ1, COQ10B, COQ2, COQ3, COQ4, COQ5, COQ9,
CORO2A, COX10, COX11, COX15, COX16, COX18, COX19, COX4I1, COX5A, COX5B, COX6A2, COX7A2, COXFA4, COXFA4L3, CPAP, CPEB1, CPEB3, CPLANE1, CPLANE2, CPLX1, CPNE5, CPNE7, CPNE8, CPNE9, CPSF1,
CPSF2, CPSF3, CPSF4, CPSF7, CPTP, CPVL, CPXM1, CR1, CR1L, CR2, CRABP2, CRACDL, CRACR2A, CRADD, CRAT, CRCP, CREB1, CREB3L4, CREBRF, CREG2, CRELD2, CRIM1, CRIP1, CRIP3, CRIPT,
CRISP2, CRMA, CROT, CRPPA, CRYBA2, CRYBB2P1, CRYBG1, CRYGD, CRYL1, CRYZ, CS, CSAD, CSF2RB, CSGALNACT2, CSNK1G1, CSNK1G3, CSNK2A2, CSPG4, CSRP2, CSTB, CSTF1, CSTF2, CSTF2T, CSTPP1, CT62,
CTC1, CTCF, CTDP1, CTDSPL, CTDSPL2, CTH, CTHRC1, CTNNA1, CTNNA3, CTNNBIP1, CTNS, CTSA, CTSF, CTSO, CTXN1, CTXN2, CUL4A, CUTA, CUTC, CUX1, CWC15, CWF19L2, CWH43, CX3CR1, CXCL1,
CXCL12, CXCL2, CXCL3, CXCL5, CXCL6, CXCR2, CXorf38, CXorf58, CYB561, CYB561A3, CYB561D2, CYB5A, CYB5B, CYB5D1, CYB5D2, CYB5R1, CYB5R2, CYB5R5, CYBA, CYCS, CYFIP1, CYGB, CYP1A1, CYP1B1, CYP24A1,
CYP26A1, CYP2J2, CYP2S1, CYP39A1, CYP46A1, CYP4F11, CYP4F24P, CYP4V2, CYP4X1, CYREN, CYRIB, CYSLTR1, CYTH1, CYTH4, CYTL1, CZIB, D2HGDH, DACH2, DAGLB, DAP, DAPK3, DAPL1, DAPP1, DARS1, DARS2,
DAW1, DBF4, DBF4B, DBNDD1, DBR1, DBT, DBX2, DCAF1, DCAF11, DCAF12L2, DCAF13, DCAF17, DCAF4, DCAF5, DCAF6, DCAKD, DCBLD1, DCBLD2, DCDC1, DCHS1, DCLRE1A, DCLRE1B, DCTD, DCTN3, DCTN4,
DCTN5, DCTN6, DCTPP1, DCUN1D2, DDB1, DDI2, DDIT4L, DDO, DDOST, DDX11, DDX11L2, DDX12P, DDX19A, DDX19B, DDX20, DDX23, DDX28, DDX31, DDX39A, DDX41, DDX42, DDX46, DDX49, DDX50, DDX51,
DDX52, DDX54, DDX55, DDX59, DDX60, DDX60L, DEAF1, DECR2, DEDD, DEGS1, DEK, DELE1, DEMA1, DENND10, DENND10P1, DENND1C, DENND2B, DENND2C, DENND4A, DENND6B, DENR, DEPDC1, DEPDC1B, DERL2, DESI1,
DET1, DEUP1, DEXI, DFFB, DGAT1, DGAT2, DGCR6L, DGCR8, DGKE, DGKK, DGKQ, DGUOK, DHDDS, DHDH, DHFR, DHFR2, DHODH, DHPS, DHRS12, DHRS13, DHRS4, DHRS4L1, DHRS4L2, DHRS7, DHRS7B,
DHTKD1, DHX29, DHX30, DHX34, DHX35, DHX40, DHX57, DHX8, DIAPH3, DIDO1, DIP2C-AS1, DIPK1A, DIPK1B, DIPK1C, DIRAS1, DIRAS2, DIRAS3, DIRC3, DIS3, DIS3L, DISC1, DISP1, DISP2, DISP3, DKC1,
DKFZP434A062, DKK1, DLEU7, DLG5, DLGAP1, DLGAP5, DLL3, DLL4, DLX1, DLX2, DLX4, DLX6, DMAC1, DMAC2, DMAC2L, DMAP1, DMC1, DMGDH, DMRT3, DMWD, DMXL1, DNA2, DNAAF1, DNAAF10, DNAAF11,
DNAAF3, DNAAF4-CCPG1, DNAAF5, DNAAF6, DNAAF8, DNAAF9, DNAH10, DNAH11, DNAH12, DNAH14, DNAH3, DNAH6, DNAH8, DNAI1, DNAI3, DNAI7, DNAJA1, DNAJA2, DNAJA3, DNAJB9, DNAJC10, DNAJC11, DNAJC12, DNAJC13, DNAJC14,
DNAJC17, DNAJC18, DNAJC19, DNAJC21, DNAJC22, DNAJC24, DNAJC27, DNAJC27-AS1, DNAJC28, DNAJC4, DNAJC5, DNAJC9-AS1, DNAL1, DNAL4, DNASE1L1, DNER, DNM1P46, DNMT1, DNMT3A, DNMT3B, DNPEP, DNPH1, DNTTIP1, DOCK2, DOCK3,
DOCK6, DOCK7, DOCK8-AS1, DOCK9, DOK1, DOK4, DOK6, DOLK, DONSON, DORIP1, DPF1, DPF3, DPH2, DPH3, DPH5, DPH7, DPM1, DPP3, DPP4, DPP7, DPP9, DPY19L2, DPY19L2P2, DPY19L2P4, DPY19L3,
DPY19L4, DPY30, DPYS, DPYSL2, DPYSL5, DRAM2, DRAP1, DRC1, DRC2, DRC5, DRC7, DRC9, DRD1, DRD2, DRD4, DRD5, DRG1, DROSHA, DRP2, DSCC1, DSG2, DSN1, DSTYK, DTD2, DTL,
DTNB, DTNBP1, DTWD1, DTWD2, DTX1, DTX3, DTX3L, DTYMK, DUOX1, DUOXA1, DUS2, DUS3L, DUS4L, DUSP11, DUSP12, DUSP14, DUSP18, DUSP2, DUSP23, DUSP3, DUSP4, DUSP8, DUT, DVL1, DVL3,
DXO, DYDC1, DYDC2, DYNC2H1, DYNC2I1, DYNC2I2, DYNC2LI1, DYNLL1, DYNLRB1, DYNLRB2, DYNLT2, DYNLT2B, DYNLT3, DYNLT5, DYRK3, DYSF, DZANK1, DZIP1L, E2F1, E2F2, E2F5, E2F7, E2F8, EAF1, EAF2,
EBF2, EBF4, EBI3, EBP, EBPL, ECD, ECE2, ECH1, ECI1, ECI2, ECM2, ECRG4, ECSIT, ECT2L, EDA, EDC3, EDEM1, EDEM2, EDEM3, EDF1, EED, EEF1AKMT1, EEF1AKMT3, EEF1B2, EEF1D,
EEF1E1, EEF1E1-BLOC1S5, EEF1G, EEF2, EEF2KMT, EEFSEC, EEIG2, EFCAB10, EFCAB12, EFCAB13, EFCAB6, EFCAB7, EFEMP2, EFHC1, EFHC2, EFHD1, EFL1, EFNA4, EFNA5, EFNB3, EFTUD2, EGFEM1P, EGFL6, EGFLAM, EGR3,
EGR4, EHHADH, EID3, EIF1AD, EIF2AK2, EIF2AK4, EIF2B1, EIF2B2, EIF2B4, EIF2S3, EIF3D, EIF3F, EIF3G, EIF3I, EIF3J, EIF3K, EIF4A3, EIF4B, EIF4E2, EIF4EBP3, EIF4ENIF1, EIF5A2, EIF6, ELAC2, ELAVL1,
ELAVL3, ELAVL4, ELL3, ELMO2, ELMOD2, ELOF1, ELOVL3, ELP1, ELP3, ELP4, EMB, EMBP1, EMC2, EMC3, EMC4, EMC7, EMC8, EMD, EMILIN3, EML5, EMSY, EN2, ENDOV, ENGASE, ENHO,
ENKD1, ENKUR, ENO4, ENOX1, ENPEP, ENPP1, ENPP2, ENPP4, ENPP5, ENSA, ENTPD2, ENTPD3, ENTPD3-AS1, ENTPD5, ENTPD7, ENTR1, ENTREP2, ENTREP3, ENY2, EOGT, EP400, EPB41, EPB41L4A, EPC1, EPC2,
EPCAM, EPG5, EPHA1, EPHA10, EPHA3, EPHA6, EPHB2, EPHX2, EPHX4, EPM2A, EPOP, EPS8L2, ERAL1, ERAP1, ERAP2, ERBB2, ERCC2, ERCC3, ERCC4, ERCC6, ERCC6L, ERCC6L2-AS1, EREG, ERG28, ERGIC2,
ERGIC3, ERI1, ERI2, ERI3, ERICH1, ERICH3, ERICH6, ERICH6B, ERLIN1, ERLN, ERMAP, ERMARD, ERN1, ERO1A, ERP29, ERP44, ERRFI1, ERVMER34-1, ESCO1, ESD, ESF1, ESPL1, ESR2, ESRP1, ESRRA,
ESRRG, ESS2, ESX1, ESYT3, ETAA1, ETFA, ETFB, ETFDH, ETFRF1, ETNK2, ETV3, ETV4, ETV5, EXD2, EXD3, EXO1, EXOC3, EXOC3-AS1, EXOC4, EXOC5, EXOC7, EXOG, EXOSC1, EXOSC2, EXOSC3,
EXOSC4, EXOSC5, EXOSC6, EXOSC7, EXOSC9, EXPH5, EXT2, EYA1, EZH2, F2R, F5, FAAP100, FAAP24, FABP7, FADS3, FADS6, FAF1, FAF2, FAH, FAHD1, FAHD2A, FAHD2B, FAIM2, FAM110A, FAM110D,
FAM111B, FAM114A2, FAM117B, FAM120A, FAM120A2P, FAM131B, FAM131C, FAM135A, FAM13A, FAM149B1, FAM151B, FAM153CP, FAM156A, FAM161A, FAM161B, FAM162A, FAM162B, FAM163A, FAM168B, FAM174A, FAM185A, FAM201A, FAM204A, FAM20A, FAM216A,
FAM217B, FAM218A, FAM219A, FAM222B, FAM227B, FAM229B, FAM234B, FAM241B, FAM24B, FAM24B-CUZD1, FAM3A, FAM3B, FAM47E-STBD1, FAM50B, FAM53A, FAM66B, FAM76A, FAM78B, FAM81A, FAM86C1P, FAM86C2P, FAM86DP, FAM86EP, FAM86FP, FAM89B,
FAM90A1, FAM91A1, FAN1, FANCA, FANCC, FANCD2, FANCE, FANCF, FANCG, FANCI, FAP, FAR1, FARSB, FASTKD1, FASTKD2, FASTKD3, FASTKD4, FAU, FAXC, FBF1, FBH1, FBL, FBLIM1, FBLL1, FBLN7,
FBN1, FBN2, FBRSL1, FBXL12, FBXL18, FBXL19-AS1, FBXL20, FBXL21P, FBXL6, FBXL9P, FBXO17, FBXO21, FBXO22, FBXO25, FBXO28, FBXO30, FBXO38, FBXO4, FBXO45, FBXO46, FBXO47, FBXO48, FBXO5, FBXO8, FBXW10B,
FBXW11, FBXW2, FBXW8, FBXW9, FCF1, FCHSD1, FCRLA, FCSK, FDPS, FDXACB1, FDXR, FEM1A, FEN1, FER1L5, FERD3L, FERRY3, FEZF1, FGD6, FGF1, FGF10, FGF14-IT1, FGF2, FGF22, FGF5, FGF7,
FGGY, FHAD1, FHIP1A, FHIP1B, FHIP2B, FHIT, FHOD3, FIBCD1, FIBIN, FIGNL1, FILIP1, FIP1L1, FIRRM, FIZ1, FKBP10, FKBP15, FKBP5, FKBP8, FKBP9, FKRP, FKTN, FLCN, FLJ16779, FLJ22184, FLJ30679,
FLJ33534, FLJ36000, FLJ36777, FLT1, FLT3, FLT3LG, FLT4, FLVCR2, FLYWCH2, FMC1, FMN1, FMO2, FMO4, FMO5, FN1, FN3KRP, FNBP1L, FNBP4, FNDC1, FNDC3A, FNDC4, FNTA, FOS, FOXA1, FOXB2,
FOXD1, FOXE1, FOXI2, FOXO4, FOXRED1, FOXRED2, FOXS1, FPGT, FPGT-TNNI3K, FRA10AC1, FRAS1, FRAT2, FREM2, FREM3, FRG1BP, FRK, FRMD3, FRMD6-AS1, FRMPD1, FRMPD4, FRRS1, FRS3, FRZB, FSAF1, FSD1L,
FSIP1, FSIP2, FSTL5, FTCDNL1, FUBP3, FUT9, FUZ, FXYD3, FYCO1, FYRD1, FZD10, FZD3, FZD4, FZD7, FZD8, G2E3, G6PD, GAA, GABPA, GABRA2, GABRA3, GABRB3, GABRE, GABRG1, GABRG2,
GABRQ, GAD1, GAD2, GADD45G, GADL1, GALE, GALK2, GALM, GALNT11, GALNT12, GALNT17, GALNT3, GALNT4, GALNT5, GALNT9, GALNTL6, GALR1, GAN, GANAB, GAPVD1, GARNL3, GARRE1, GART, GAS1, GAS2,
GAS2L2, GAS2L3, GAS5, GATA4, GATA6, GATAD2A, GATB, GATD1, GATD3, GBA1LP, GBE1, GBGT1, GBX1, GCC1, GCC2, GCFC2, GCHFR, GCNT2, GCOM1, GCSH, GDAP2, GDF7, GDPD1, GDPD5, GEMIN4,
GEMIN6, GEN1, GET1, GFER, GFM2, GFOD2, GFPT1, GFPT2, GFRA3, GFUS, GGACT, GGH, GGPS1, GGT7, GHR, GIN1, GINM1, GINS1, GINS2, GINS3, GINS4, GIPC1, GIPC2, GJA3, GJB2,
GJC3, GJD2, GK, GK5, GKAP1, GLB1L, GLB1L2, GLB1L3, GLCE, GLDC, GLE1, GLI3, GLIPR1L1, GLIPR1L2, GLMP, GLO1, GLOD4, GLP1R, GLRA1, GLRA2, GLRA3, GLRB, GLRX3, GLT1D1, GLT8D1,
GLT8D2, GLUD2, GLYATL1, GM2A, GMDS, GMEB1, GMEB2, GMFB, GMNC, GMPPB, GMPR, GNAI3, GNAS, GNE, GNL3, GNMT, GNPAT, GNPDA1, GNPDA2, GNPNAT1, GNPTG, GNS, GOLGA1, GOLGA2, GOLGA3,
GOLGA5, GOLGA7B, GOLGB1, GOLM2, GOLPH3L, GOLT1A, GOLT1B, GON7, GORAB, GOSR1, GOSR2, GOT1, GPALPP1, GPAM, GPAT3, GPAT4, GPATCH11, GPATCH3, GPATCH4, GPBP1L1, GPC2, GPC3, GPD1, GPD1L, GPM6B,
GPN3, GPR12, GPR132, GPR137C, GPR139, GPR150, GPR152, GPR153, GPR157, GPR161, GPR17, GPR176, GPR180, GPR19, GPR21, GPR22, GPR27, GPR3, GPR35, GPR39, GPR6, GPR68, GPRASP3, GPRC5A, GPRIN1,
GPRIN2, GPS1, GPS2, GPSM1, GPX3, GPX4, GPX7, GPX8, GRAMD2A, GRB10, GRB2, GREB1L, GREM1, GREM2, GRHL1, GRID1, GRIK1-AS1, GRIN2B, GRIP1, GRIPAP1, GRK4, GRK5, GRK6, GRM8, GRN,
GRPEL1, GRPEL2, GRTP1, GSC, GSDMD, GSE1, GSG1L, GSS, GSTCD, GSTM5, GSTO2, GSTP1, GSTT1, GSX1, GTF2B, GTF2E1, GTF2E2, GTF2F1, GTF2F2, GTF2H1, GTF2H2C, GTF2H2C_2, GTF2H3, GTF2H5, GTF3C1,
GTF3C3, GTF3C4, GTF3C5, GTF3C6, GTPBP10, GTPBP4, GTSE1, GTSE1-DT, GUCD1, GUCY1A1, GUCY2D, GUF1, GUSBP1, GUSBP4, GUSBP5, GXYLT1, GYG2, GYG2P1, H2AC11, H2AC13, H2AC14, H2AC15, H2AC16, H2AC17, H2AC20

Gene set: H3K4me3_Brain Hippocampus Middle
